Structure: dorsal scabellar campaniform sensillum
Species: Drosophila melanogaster
Database: Alliance of Genome Resources curated wild-type expression
Description: One of around 42 circular socket-less campaniform sensilla with a high profile (type 2), arranged in 6 longitudinal rows on the dorsal surface of the scabellum. Their diameters increase distally in each row, to be around 2.5-4.0 micrometers.
Identifier: FBbt:00004419
Synonyms: d.Scab; dorsal scabellar sensillum campaniformium
Parent terms: is a haltere campaniform sensillum; part of scabellum

Genes expressed here (1):
- Ten-m (Tenascin major): (wandering third instar larval stage, immunohistochemistry) PMID:9142491
